Disease: congenital generalized lipodystrophy type 3
Species: Caenorhabditis elegans
Database: Alliance of Genome Resources disease annotations
Description: A congenital generalized lipodystrophy that has material basis in an autosomal recessive mutation of CAV1 on chromosome 7q31.2.
Identifier: DOID:0111137
Synonyms: Berardinelli-Seip Congenital Lipodystrophy, Type 3; BSCL3; CGL3
Parent terms: is a congenital generalized lipodystrophy
Evidence codes: IEA electronic annotation

Associated genes (2):
- cav-1 (Caveolin;Caveolin-1): implicated via orthology, IEA based on CAV1 (Hsa)
- cav-2 (Caveolin-2): implicated via orthology, IEA based on CAV1 (Hsa)
